Gene set: GOBP_NEUTROPHIL_MIGRATION
Species: Mus musculus
Database: MSigDB 2026.2.Mm, GO biological process
Description: neutrophil migration
Exact source: GO:1990266

Members (121):
Cxcl5, Jam3, Myo1f, Mrgprb2, C3ar1, Ccl21a, Itgb2l, Cxcl3, Vav3, Ccl21b, Tnfaip6, Tgfb2, Adam8, Dpep1, Ccr7, Pf4, Ptger3, Ednra, Mcu, Jaml, Umod, Ccl19, Itga9, Dnm1l, Ccl3,
Itgam, Ccl27a, Pikfyve, Ppia, Spp1, Prex1, Cxcl9, Dysf, Bsg, Mpp1, Cxcl15, Trem3, Bst1, Cd74, Rac2, Cxadr, Il23a, Fam3d, Edn1, Cx3cl1, Fut4, Pecam1, C5ar1, Slamf8, Sell,
Il1r1, Fcer1g, Mdk, Ptger4, Syk, Itgb2, Camk1d, Lypd10, S100a8, Cxcr1, Il1b, Slc37a4, Ifng, Nckap1l, Irak4, Lgals3, Srp54a, Ppib, Vav1, C5ar2, Slit2, Perp, Ccl28, Pawr, Gpr35,
Nod2, Mcoln2, Csf3r, Myd88, Il17b, Cxcl13, Pde4d, Emp2, Gbf1, Lbp, Dapk2, Thbs4, Gm5849, Cklf, Cxcl17, Cxcl1, Gp2, Tirap, Il1a, Mospd2, Prkca, Cd177, Cxcl2, Prtn3, Rtn4,
Pde4b, Rac1, Ripor2, Dpp4, Edn3, Itga1, Cd99l2, Trem1, C1qbp, Cxcl10, Jagn1, Edn2, Pik3ca, Cxcr2, Fut7, Lypd11, S100a9, Fcgr3, Wdr1, Xcl1, Ccl2
